# resistance to chemicals: decreased (sphingosine)

Organism: Saccharomyces cerevisiae S288C
Source: Saccharomyces Genome Database phenotype annotations

Genes whose perturbation gives this phenotype (4):
- DPL1 (sphinganine-1-phosphate aldolase DPL1): null, heterozygous diploid, systematic mutation set PMID:24360837; null, homozygous diploid, systematic mutation set PMID:24360837
- NAM8 (Nam8p): null, heterozygous diploid, systematic mutation set PMID:24360837
- NCR1 (sphingolipid transporter): gain of function, classical genetics PMID:14970192
- NGG1 (histone acetyltransferase NGG1): null, homozygous diploid, systematic mutation set PMID:24360837

Parent terms: is a resistance to chemicals: decreased
